Organism: Mus musculus
Source: Mouse Genome Informatics, Mammalian Phenotype annotations of single-gene genotypes

Genes whose perturbation gives this phenotype (36):
- Pitx2 (paired-like homeodomain transcription factor 2): Pitx2<tm1Jfm>/Pitx2<tm1Jfm> PMID:11493526
- Pigv (phosphatidylinositol glycan anchor biosynthesis, class V): Pigv<b2b2859Clo>/Pigv<b2b2859Clo>
- b2b2350Clo: b2b2350Clo/b2b2350Clo
- Sh3pxd2a (SH3 and PX domains 2A): Sh3pxd2a<tm1b(EUCOMM)Wtsi>/Sh3pxd2a<tm1b(EUCOMM)Wtsi>
- Dnah5 (dynein, axonemal, heavy chain 5): Dnah5<b2b601Clo>/Dnah5<b2b601Clo>; Dnah5<b2b1154Clo>/Dnah5<b2b1154Clo>; Dnah5<b2b2925Clo>/Dnah5<b2b2925Clo>
- b2b386.1Clo: b2b386.1Clo/b2b386.1Clo
- Pcsk5 (proprotein convertase subtilisin/kexin type 5): Pcsk5<b2b1549Clo>/Pcsk5<b2b1549Clo>
- Cc2d2a (coiled-coil and C2 domain containing 2A): Cc2d2a<b2b1035Clo>/Cc2d2a<b2b1035Clo>
- Ift27 (intraflagellar transport 27): Ift27<tm1b(EUCOMM)Hmgu>/Ift27<tm1b(EUCOMM)Hmgu> PMID:25446516
- b2b940Clo: b2b940Clo/b2b940Clo
- b2b2459Clo: b2b2459Clo/b2b2459Clo
- Myh10 (myosin, heavy polypeptide 10, non-muscle): Myh10<b2b2437Clo>/Myh10<b2b2437Clo>
- Qrich1 (glutamine-rich 1): Qrich1<b2b2404Clo>/Qrich1<b2b2404Clo>
- Ap2b1 (adaptor-related protein complex 2, beta 1 subunit): Ap2b1<b2b2321Clo>/Ap2b1<b2b2321Clo>
- Slit3 (slit guidance ligand 3): Slit3<b2b2362.1Clo>/Slit3<b2b2362.1Clo>
- Foxh1 (forkhead box H1): Foxh1<b2b2662Clo>/Foxh1<b2b2662Clo>
- b2b997Clo: b2b997Clo/b2b997Clo
- Cyp2c23 (cytochrome P450, family 2, subfamily c, polypeptide 23): b2b386Clo/b2b386Clo
- Mmp21 (matrix metallopeptidase 21): Mmp21<b2b2458Clo>/Mmp21<b2b2458Clo>
- Adamts6 (ADAM metallopeptidase with thrombospondin type 1 motif 6): Adamts6<b2b1879.1Clo>/Adamts6<b2b1879.1Clo>; Adamts6<b2b2029Clo>/Adamts6<b2b2029Clo>; Adamts6<b2b2228Clo>/Adamts6<b2b2228Clo>; 6 more
- Dnaaf4 (dynein axonemal assembly factor 4): Dnaaf4<b2b811.1Clo>/Dnaaf4<b2b811.1Clo> PMID:23872636
- Ift74 (intraflagellar transport 74): Ift74<b2b796Clo>/Ift74<b2b796Clo>
- b2b2025.2Clo: b2b2025.2Clo/b2b2025.2Clo
- Ccdc39 (coiled-coil domain containing 39): Ccdc39<b2b2025.1Clo>/Ccdc39<b2b2025.1Clo>
- Evl (Ena-vasodilator stimulated phosphoprotein): Evl<b2b2600Clo>/Evl<b2b2600Clo>
- Daw1 (dynein assembly factor with WDR repeat domains 1): Daw1<b2b1584Clo>/Daw1<b2b1584Clo>
- b2b2059Clo: b2b2059Clo/b2b2059Clo
- b2b2588Clo: b2b2588Clo/b2b2588Clo
- Mapk7 (mitogen-activated protein kinase 7): Mapk7<b2b2346Clo>/Mapk7<b2b2346Clo>
- b2b191Clo: b2b191Clo/b2b191Clo
- b2b2362Clo: b2b2362Clo/b2b2362Clo
- b2b2140Clo: b2b2140Clo/b2b2140Clo
- b2b2025Clo: b2b2025Clo/b2b2025Clo
- b2b1298Clo: b2b1298Clo/b2b1298Clo
- b2b2739Clo: b2b2739Clo/b2b2739Clo
- b2b508Clo: b2b508Clo/b2b508Clo

Phenotype: double outlet right ventricle with atrioventricular septal defect
a form of DORV in which there is also a complete atrioventricular canal
Identifier: MP:0011667
Synonyms: AV canal; DORV + AVSD (AV canal)
Parent terms: is a double outlet right ventricle
